Organism: Drosophila melanogaster
Source: Alliance of Genome Resources disease annotations
Evidence codes: IEA electronic annotation

Associated genes (1):
- DZIP1 (DZIP1): implicated via orthology, IEA based on DZIP1 (Hsa), Dzip1 (Mmu)

Disease: spermatogenic failure 47
A spermatogenic failure characterized by asthenoteratospermia,reduced sperm concentrations, and immotile spermatozoa with short or absent flagella as well as centriolar abnormalities that has material basis in homozygous or compound heterozygous mutation in the DZIP1 gene on chromosome 13q32.1.
Identifier: DOID:0112175
Synonyms: SPGF47
Parent terms: is a autosomal recessive disease; is a spermatogenic failure
